Smad1 (SMAD family member 1)
Mus musculus, TransmiR v3, ChIP-seq

Level 1: binding at a predicted promoter (131):
mmu-let-7a-2, mmu-let-7i, mmu-mir-100, mmu-mir-101c, mmu-mir-107, mmu-mir-1199, mmu-mir-12185, mmu-mir-12191, mmu-mir-12192, mmu-mir-12193, mmu-mir-12194, mmu-mir-12197, mmu-mir-12200, mmu-mir-12201, mmu-mir-12202, mmu-mir-12206, mmu-mir-1231, mmu-mir-124-3, mmu-mir-125b-1, mmu-mir-1271, mmu-mir-135b, mmu-mir-142a, mmu-mir-144, mmu-mir-146b, mmu-mir-15b,
mmu-mir-16-2, mmu-mir-1668, mmu-mir-17, mmu-mir-188, mmu-mir-1895, mmu-mir-18a, mmu-mir-1900, mmu-mir-1902, mmu-mir-1927, mmu-mir-1942, mmu-mir-1945, mmu-mir-1946b, mmu-mir-1968, mmu-mir-1970b, mmu-mir-19a, mmu-mir-19b-1, mmu-mir-1b, mmu-mir-20a, mmu-mir-21a, mmu-mir-22, mmu-mir-26a-2, mmu-mir-3057, mmu-mir-3062, mmu-mir-3069, mmu-mir-3083b,
mmu-mir-3084-2, mmu-mir-3086, mmu-mir-3087, mmu-mir-3089, mmu-mir-3092, mmu-mir-3093, mmu-mir-3103, mmu-mir-3104, mmu-mir-3105, mmu-mir-33, mmu-mir-342, mmu-mir-3473d, mmu-mir-362, mmu-mir-451a, mmu-mir-484, mmu-mir-500, mmu-mir-501, mmu-mir-5098, mmu-mir-5103, mmu-mir-5104b, mmu-mir-5113, mmu-mir-5119, mmu-mir-5126, mmu-mir-532, mmu-mir-546,
mmu-mir-5615-1, mmu-mir-5620, mmu-mir-5621, mmu-mir-6236, mmu-mir-6374, mmu-mir-6400, mmu-mir-6402, mmu-mir-6546, mmu-mir-672, mmu-mir-688, mmu-mir-6899, mmu-mir-690, mmu-mir-6903, mmu-mir-6904, mmu-mir-6906, mmu-mir-692-2, mmu-mir-6929, mmu-mir-6939, mmu-mir-6944, mmu-mir-6975, mmu-mir-6977, mmu-mir-6993, mmu-mir-7004, mmu-mir-7007, mmu-mir-701,
mmu-mir-7012, mmu-mir-7022, mmu-mir-7033, mmu-mir-7036b, mmu-mir-7046, mmu-mir-7060, mmu-mir-7066, mmu-mir-7080, mmu-mir-7084, mmu-mir-7087, mmu-mir-7089, mmu-mir-7225, mmu-mir-7227, mmu-mir-7235, mmu-mir-760, mmu-mir-7654, mmu-mir-7655, mmu-mir-7658, mmu-mir-8091, mmu-mir-8094, mmu-mir-8097, mmu-mir-8104, mmu-mir-8105, mmu-mir-8107, mmu-mir-8109,
mmu-mir-8114, mmu-mir-8116, mmu-mir-8119, mmu-mir-9-1, mmu-mir-9-3, mmu-mir-92a-1

Level 2: binding at a promoter supported by high-throughput data (167):
mmu-mir-7015, mmu-mir-7650, mmu-mir-6998, mmu-mir-3618, mmu-mir-32, mmu-mir-29c, mmu-mir-7676-2, mmu-mir-6986, mmu-mir-6335, mmu-mir-6967-1, mmu-mir-719, mmu-mir-103-1, mmu-mir-3960, mmu-mir-29b-2, mmu-mir-125a, mmu-mir-8112, mmu-mir-6962, mmu-mir-6958, mmu-mir-3076, mmu-mir-331, mmu-let-7f-1, mmu-mir-7019, mmu-mir-1982, mmu-mir-7670, mmu-mir-6973b,
mmu-mir-872, mmu-mir-706, mmu-mir-7077, mmu-mir-7064, mmu-mir-6926, mmu-mir-7063, mmu-mir-6947, mmu-mir-6418, mmu-mir-5133, mmu-mir-5130, mmu-let-7e, mmu-mir-7078, mmu-mir-6371, mmu-mir-6955, mmu-mir-677, mmu-mir-1843a, mmu-mir-7657, mmu-mir-6910, mmu-mir-7578, mmu-mir-7027, mmu-mir-7672, mmu-mir-301a, mmu-mir-1938, mmu-mir-1306, mmu-mir-98,
mmu-mir-7674, mmu-mir-6921, mmu-let-7c-2, mmu-mir-7006, mmu-mir-7041, mmu-mir-7a-1, mmu-mir-693, mmu-let-7b, mmu-mir-1966, mmu-mir-721, mmu-mir-186, mmu-mir-30e, mmu-mir-3068, mmu-mir-7237, mmu-mir-1893, mmu-mir-5709, mmu-mir-1967, mmu-mir-6922, mmu-mir-7090, mmu-mir-1960, mmu-mir-702, mmu-mir-6960, mmu-mir-7008, mmu-mir-3535, mmu-mir-6919,
mmu-mir-6967-2, mmu-mir-6403, mmu-mir-6997, mmu-let-7d, mmu-let-7g, mmu-mir-7117, mmu-mir-7666, mmu-mir-338, mmu-mir-7069, mmu-mir-7224, mmu-mir-5623, mmu-mir-6907, mmu-mir-99b, mmu-mir-6359, mmu-mir-7061, mmu-mir-6941, mmu-mir-7238, mmu-mir-6538, mmu-mir-5122, mmu-mir-7667, mmu-mir-3473f, mmu-mir-6988, mmu-mir-1898, mmu-mir-6920, mmu-mir-3473e,
mmu-mir-5616, mmu-mir-3971, mmu-mir-207, mmu-mir-5125, mmu-mir-6994, mmu-mir-7068, mmu-mir-6387, mmu-mir-7013, mmu-mir-6913, mmu-mir-8102, mmu-mir-7036a, mmu-mir-7651, mmu-mir-3077, mmu-mir-1839, mmu-mir-1983, mmu-mir-7052, mmu-mir-7065, mmu-mir-3064, mmu-mir-686, mmu-mir-1843b, mmu-mir-8092, mmu-mir-7663, mmu-mir-3572, mmu-mir-7020, mmu-mir-7071,
mmu-mir-7026, mmu-mir-744, mmu-mir-3473g, mmu-mir-707, mmu-mir-874, mmu-mir-7682, mmu-mir-340, mmu-mir-6900, mmu-mir-129-1, mmu-mir-2861, mmu-mir-7687, mmu-mir-6391, mmu-mir-486a, mmu-mir-6948, mmu-mir-3060, mmu-mir-709, mmu-mir-128-1, mmu-mir-3113, mmu-mir-7021, mmu-mir-1291, mmu-mir-6984, mmu-mir-5619, mmu-mir-7054, mmu-mir-5101, mmu-mir-1951,
mmu-mir-7032, mmu-mir-153, mmu-mir-466q, mmu-mir-7081, mmu-mir-7653, mmu-mir-7042, mmu-mir-6957, mmu-mir-1931, mmu-mir-30c-1, mmu-mir-7024, mmu-mir-7038, mmu-let-7f-2, mmu-mir-6935, mmu-let-7a-1, mmu-mir-761, mmu-mir-5128, mmu-mir-103-2
